# phosphatidylinositol 3-kinase complex, class III, type I

Organism: Canis lupus familiaris
Source: Gene Ontology annotations
Aspect: cellular component
Evidence codes: IBA biological aspect of ancestor; IEA electronic annotation

A class III phosphatidylinositol 3-kinase complex that is involved in autophagy. In budding yeast, this complex consists of Vps30p, Vps34p, Apg14p and Vps15p.

Genes annotated directly (4):
- BECN1 (beclin 1): part of, IEA
- BECN2 (beclin 2): part of, IBA; IEA
- PIK3C3 (phosphatidylinositol 3-kinase catalytic subunit type 3): part of, IBA; IEA
- PIK3R4 (phosphoinositide-3-kinase regulatory subunit 4): part of, IBA; IEA

Identifier: GO:0034271
Synonyms: autophagy-specific phosphatidylinositol 3-kinase (PtdIns3K) complex
Parent terms: is a phosphatidylinositol 3-kinase complex, class III
